Organism: Xenopus tropicalis
Source: Gene Ontology annotations
Aspect: biological process
Evidence codes: IBA biological aspect of ancestor; IEA electronic annotation

Genes annotated directly: acts upstream of or within, IEA (29):
- tmtops (multiple tissue opsin)
- grk1 (G protein-coupled receptor kinase 1)
- opnpl [provisonal] (pinopsin-like)
- rho (rhodopsin)
- opn1sw2 (opsin 1, short wave sensitive gene 2)
- cacna1f (calcium channel, voltage-dependent, L type, alpha 1F subunit)
- opn8 (opsin 8)
- LOC100498474 (retinal cone rhodopsin-sensitive cGMP 3",5"-cyclic phosphodiesterase subunit gamma)
- gja3 (gap junction protein alpha 3)
- rom1 (retinal outer segment membrane protein 1)
- tmtopn2 (multiple tissue opsin 2)
- pde6g (phosphodiesterase 6G)
- opn4 (opsin 4)
- impg2 (interphotoreceptor matrix proteoglycan 2)
- prph2l (peripherin 2 like)
- tmtopnb (multiple tissue opsin B)
- opn1lw (opsin 1 (cone pigments), long-wave-sensitive)
- opn7b (opsin 7, beta)
- opn4b (melanopsin B)
- opn5 (opsin 5)
- rrh (retinal pigment epithelium-derived rhodopsin homolog)
- pde6h (phosphodiesterase 6H)
- opnpp (parapinopsin)
- opn1sw (opsin 1 (cone pigments), short-wave-sensitive)
- opnpt (parietopsin)
- rgr (retinal G protein coupled receptor)
- prph2 (peripherin 2 (retinal degeneration, slow))
- LOC100497279 (uncharacterized threonine-rich GPI-anchored glycoprotein PJ4664.02)
- impg1 (interphotoreceptor matrix proteoglycan 1)

Genes annotated directly: involved in, IBA (81):
- LOC116412113
- guca1bl (guanylate cyclase activator 1B like)
- crygdl.2 (crystallin gamma D like gene 2)
- crygdl.16 (crystallin gamma D like gene 16)
- LOC100490647 (gamma-crystallin-4)
- crygdl.5 (crystallin gamma D like gene 5)
- LOC101730653
- adgrv1 (adhesion G protein-coupled receptor V1)
- crygdl.33 (crystallin gamma D like gene 33)
- crygdl.27 (crystallin gamma D like gene 27)
- cryga.6 (crystallin gamma a gene 6)
- arr3 (arrestin 3, retinal (X-arrestin))
- crygdl (crystallin gamma D like gene 1)
- LOC100490478 (gamma-crystallin-4)
- LOC100490987 (gamma-crystallin-4)
- cryga (crystallin gamma a gene 1)
- crybb2 (crystallin beta B2)
- LOC116412008 (gamma-crystallin-1-like)
- LOC101731560 (gamma-crystallin-4)
- cryga.7 (crystallin gamma a gene 7)
- LOC101731166 (gamma-crystallin-4)
- crygdl.48 (crystallin gamma D like gene 48)
- crygdl.19 (crystallin gamma D like gene 19)
- crygdl.35 (crystallin gamma D like gene 35)
- cryga.5 (crystallin gamma a gene 5)
- cryga.2 (crystallin gamma a gene 2)
- crygdl.37 (crystallin gamma D like gene 37)
- crygdl.4 (crystallin gamma D like gene 4)
- crygdl.17 (crystallin gamma D like gene 17)
- LOC116406455 (gamma-crystallin-1-like)
- LOC101731848 (gamma-crystallin-4)
- crygdl.12 (crystallin gamma D like gene 12)
- cryba1 (crystallin beta A1)
- LOC116412112 (gamma-crystallin-1-like)
- crygdl.13 (crystallin gamma D like gene 13)
- crygdl.29 (crystallin gamma D like gene 29)
- crygdl.7 (crystallin gamma D like gene 7)
- crygdl.43 (crystallin gamma D like gene 43)
- nxnl2 (nucleoredoxin like 2)
- crygdl.45 (crystallin gamma D like gene 45)
- crygdl.28 (crystallin gamma D like gene 28)
- LOC116406504 (gamma-crystallin-1-like)
- cabp4 (calcium binding protein 4)
- crygdl.25 (crystallin gamma D like gene 25)
- cryba1.2 (crystallin beta A1 gene 2)
- LOC100492272 (gamma-crystallin-4-like)
- LOC101731459 (gamma-crystallin-4)
- crygdl.31 (crystallin gamma D like gene 31)
- crygdl.11 (crystallin gamma D like gene 11)
- crygdl.14 (crystallin gamma D like gene 14)
- crygdl.40 (crystallin gamma D like gene 40)
- crybg3 (crystallin beta-gamma domain containing 3)
- crygdl.24 (crystallin gamma D like gene 24)
- crygdl.32 (crystallin gamma D like gene 32)
- crybb3 (crystallin beta B3)
- crygn (crystallin gamma N)
- crygdl.23 (crystallin gamma D like gene 23)
- gucy2f (guanylate cyclase 2F, retinal)
- cabp1 (calcium binding protein 1)
- cryga.3 (crystallin gamma a gene 3)
- cryba2 (crystallin beta A2)
- crygdl.44 (crystallin gamma D like gene 44)
- crybb1 (crystallin beta B1)
- crygdl2.2 (crystallin gamma D like 2 gene 2)
- cryga.4 (crystallin gamma a gene 4)
- guca1b (guanylate cyclase activator 1B)
- cryba4 (crystallin beta A4)
- crygdl.15 (crystallin gamma D like gene 15)
- LOC108644466 (gamma-crystallin-4)
- LOC116412118 (gamma-crystallin-1-like)
- LOC116406474 (gamma-crystallin-1-like)
- crygdl.9 (crystallin gamma D like gene 9)
- LOC100379842
- cabp2 (calcium binding protein 2)
- crygdl.30 (crystallin gamma D like gene 30)
- crygdl.22 (crystallin gamma D like gene 22)
- LOC100490813 (gamma-crystallin-4)
- guca1a (guanylate cyclase activator 1A)
- crygbl.2 (crystallin gamma B like gene 2)
- LOC116412119 (gamma-crystallin-1-like)
- pde6c (phosphodiesterase 6C)

Further genes annotated to more specific terms (2):
rgs9bp, gnat1

GO term: visual perception
The series of events required for an organism to receive a visual stimulus, convert it to a molecular signal, and recognize and characterize the signal. Visual stimuli are detected in the form of photons and are processed to form an image.
Identifier: GO:0007601
Synonyms: sense of sight; sensory visual perception; vision
Parent terms: is a sensory perception of light stimulus
Child terms with annotated genes: detection of light stimulus involved in visual perception (2)
